# cytochrome complex assembly

Organism: Mus musculus
Source: Gene Ontology annotations
Aspect: biological process
Evidence codes: IDA direct assay; IEA electronic annotation; ISO sequence orthology

The aggregation, arrangement and bonding together of a cytochrome complex. A cytochrome complex is a protein complex in which at least one of the proteins is a cytochrome, i.e. a heme-containing protein involved in catalysis of redox reactions.

Genes annotated directly (3):
- Cox10 (heme A:farnesyltransferase cytochrome c oxidase assembly factor 10): acts upstream of or within, IDA PMID:16103131 | involved in, IEA
- Cox15 (cytochrome c oxidase assembly protein 15): involved in, IEA; ISO
- Cyba (cytochrome b-245, alpha polypeptide): involved in, IEA; ISO

Further genes annotated to more specific terms (43):
Bcs1l Cep89 Cmc1 Coa3 Coa4 Coa5 Coa6 Coa7 Coa8 Cox11 Cox14 Cox16 Cox17 Cox18 Cox19 Cox20 Cox6b2 Fastkd3 Hccs Lyrm7 mt-Co3 Ociad2 Pet100 Pet117 Pnkd
Sco1 Sco2 Slc25a33 Slc25a46 Smim20 Stmp1 Surf1 Taco1 Timm21 Tmem223 Ttc19 Uqcc1 Uqcc2 Uqcc3 Uqcc4 Uqcc5 Uqcc6 Uqcrc1

Identifier: GO:0017004
Parent terms: is a protein-containing complex assembly
Child terms with annotated genes: respiratory chain complex IV assembly (34); respiratory chain complex III assembly (13); cytochrome c-heme linkage (1)
